# NCIH1781

Organism: Homo sapiens
Source: Harmonizome dataset CCLE Cell Line Gene Expression Profiles
Set type: cell line
Association: gene-cell line associations by differential expression of gene across cell lines
Measurement: gene expression by microarray

disease: adenocarcinoma; bronchoalveolar carcinoma (lung primary) (Cell Line Ontology, CLO_0008018)

High expression (252):
CLIC6, CXCL17, KRT78, SNX6, TRAPPC6B, PSMA6, BRMS1L, SRP54, GEMIN2, PPP2R3C, MBIP, FAM177A1, PNN, BAZ1A, PRORP, VAMP5, NFKBIA, CYB5A, MFSD6L, SIX4, KCNJ1, SLC60A1, EAPP, B3GNT7, RALGAPA1,
CFL2, ZNF718, LRRC31, FUT6, SLC34A2, ZNF90, ODF4, GK5, GTF2A1, COMMD5, DNM3, PDSS2, CYP2B7P, VEZT, GSDMC, STX6, ARHGEF26-AS1, GCNT1, HS6ST2, MIPOL1, SCRIB, TRPM4, KCNQ3, TSNARE1, CEACAM6,
TTC39B, ENTREP1, ATP13A4, SPTSSA, RNASE1, SLC41A2, ADGRF1, RAB25, FBXO28, TPTE2P6, CCDC160, KIAA1210, SYNE2, FRK, MANBA, UBE2D1, HMGB3P1, ERG28, KLRF1, SELE, TMEM150A, SC5D, TOMM40L, SPRING1, SYCE1,
GRHL1, MSMB, MAF1, SYNJ1, GPR37, PLSCR2, TDRD10, ACAD8, SLC16A9, TJP3, ZNF7, YY1, CMAHP, SLC11A2, SYT16, CENPL, ADGRF5, GGCX, SEC23A, ILDR1, HOXC13, ZFR, ST6GALNAC1, NECTIN4, HORMAD1,
LOC285627, ZNF117, MROH6, XKRX, C1orf53, ENSA, HMGB3, TET2, ADAM15, DOP1A, UQCC2, GPD2, ADCY9, MTA1, CCDC6, C8orf33, RND1, PXMP4, C21orf91-OT1, GFUS, STK31, ZNF16, PUF60, CALML5, KRT4,
NDUFS6, TEDC1, NR2F6, FLVCR2, WDR20, MIA2, SOS2, LIPH, TMEM125, ICAM1, TTC9, BLZF1, PCDHAC1, GDPD3, BPNT1, CHD8, CTBP1-DT, PIAS3, FBXO33, ZNF257, LRRC4, NEMF, SLC25A21, PLEKHG4B, LY6E,
LPCAT1, PAX9, OVOL2, ZNF675, PRKCH, PGM2L1, SRD5A3, DTWD2, FGFR3, MAB21L4, S100A14, TMEM116, DNAJC13, DIP2A, TC2N, SUPT16H, MYO6, NPNT, VMO1, C4orf36, TRAFD1, PYCR3, DNAJA4, NAPSA, TAB2,
STRN3, CDH5, PHF6, ZBTB42, PLEKHS1, EPN3, CRIP1, CMTM8, STEAP4, ACOX1, BRAF, PPP1R14C, B3GNT3, ACADL, STX19, LINC00342, MESP1, SHARPIN, ZNF626, MUC4, TLE2, FMO9P, ARHGEF38, RNF10, TMPRSS13,
SI, OTULINL, PIGG, HCG18, SGSH, GSTCD, SFTA3, EZR, ATF3, PTPN13, NAA50, PADI2, STK32A, FAM135A, ETV3, BSPRY, SYNJ2BP, FAM161B, RGS7BP, SMIM5, HOMEZ, CGN, CAPN13, SLC39A1, SDC1,
MCCC1, PTK2, CERS6, BTBD6, CPNE4, ACSL1, MAP3K13, AASS, CRIP2, BRWD1, ZWINT, SIX1, SERPINC1, FCN3, CCNO, NUCKS1, CDC50A, KIAA0586, AP4S1, ZNF252P, GET4, SLC35A3, NBEAL1, PLEKHF1, OTUB2,
CADPS2, PRRT3

Low expression (216):
SAT2, EIF2S2, ST3GAL2, CATSPERD, SLC35B4, LIPT1, SLC16A1, RPL28, RAB11FIP5, CASQ1, UGT1A8, OLFML2B, MAN2C1, ST8SIA3, SLC35D1, PCDHB8, ARID2, SGCZ, LINC01963, LOC100505784, YAF2, TERF1, PJA1, ATP6V1H, TTL,
JADE3, FHAD1, STRAP, LENG8, PABPC1L, LINC00477, SLITRK2, IMPA1, KANK4, TMEM52B, WDR19, PURG, GJA4, NOP53, PIP4P2, AP4E1, NDUFA1, C5orf47, KCNMB2, KDM2B, SNCAIP, BLMH, KYAT1, SBNO1, SYNE3,
SCAF11, TMEM132B, MFAP5, COX7B2, ZNF584, ARHGAP17, EXTL1, GOLT1B, LOC389332, NUDCD1, GCKR, RNF113A, FGF7, CCDC30, PHKA2, ARHGEF11, NOTCH1, PEBP1, LOC100127974, WFDC9, APCDD1L, LOC100506331, BAG2, EIF3E, PCDHB12,
GCM2, TMEM231, LONRF1, GRIN3B, PCDH15, ASB8, LINC00102, PNLIPRP2, TCAM1P, ZNF581, ACKR1, TMEM86B, GABRR2, ADA, CFAP70, DENND5B, GYS1, SPAG5-AS1, AP2A1, NECAB1, COL6A6, TRAV25, MCF2L-AS1, RECQL, SPOCK3,
LOC100506403, LCMT1, MXRA7, PRKRA, TSC22D1-AS1, MNMIP1, REDIC1, DYRK4, CST4, NIBAN3, LOC100631378, GOLGA7, ZNF488, AGPAT4-IT1, GNAI2, PYHIN1, PSG5, CLIP2, RPS11, SLC15A4, NADSYN1, LOC100506358, C12orf60, PPHLN1, VSIG2,
ZNF572, CCDC90B, RAB2A, RAPGEF4, ATP1A1-AS1, BIN3, ANKRD34C, KCND3, EDNRB, ADGRE3, PCBP1-AS1, EPHA8, AMER2, ALKAL2, FNTA, INTS10, IL1A, MMP10, MZF1, LOC100130856, LOC100505718, PHF19, FAM9A, GRIA2, SLC45A1,
ZNF784, CAPRIN2, COL6A5, SIMC1, LRRC32, UBE2L3, GABRA3, RFC1, CALCB, LYPLA1, CSTPP1, VENTXP1, LINC00619, RPL13, AMER1, FBLN7, GSTM4, DDHD2, CA5BP1, ERICH1, PITPNA, DCC, GLA, HGSNAT, DRD4,
MMP8, WNT1, TTC23, LYSMD2, IGDCC4, KIAA0930, GRM7, SLC26A2, CROCCP2, KIAA1586, TSHZ1, LOC100507065, NPAS3, CAV3, ANKRD13B, PDE11A, ELOVL6, SLC30A9, PKIG, ARHGEF40, MTCL1, BRS3, STOML3, LINC01558, AKR1B1,
PAK3, ZMIZ1, FAM30A, RELL1, NSMF, CCNYL2, KLHL3, RIPOR1, EFCAB5, MRNIP, CAPN14, PECR, ARL9, RPS20, EN2, LOC284632
